Organism: Homo sapiens
Source: Harmonizome dataset Pathway Commons Protein-Protein Interactions
Set type: interacting protein
Association: protein-protein associations from low-throughput or high-throughput protein-protein interaction data
Measurement: association by data aggregation

Genes (60):
THRAP3, PCGF3, CDC5L, HIRIP3, COIL, WDR5, RNF111, SQSTM1, RRP1B, ZNF687, TCOF1, EFCAB14, BRD2, PIP4K2A, HADHB, CCDC59, EIF3J, ZC3H18, RNF2, PIP4K2B, YAF2, ARK2N, NKAPD1, PLRG1, FBRSL1,
KMT2A, CSNK2B, CSNK2A2, PCGF5, EIF3B, BCR, PRPF19, PNN, BCAS2, NKAP, SAP18, PRMT1, CDK11A, RYBP, DEK, FBRS, SRRM1, NRP1, DCAF7, CDK11B, PRRC2C, SDC2, CCNL2, CSNK2A1, NOLC1,
PIP4K2C, HAGHL, GTPBP4, SAP30BP, RING1, CCNL1, GPATCH2, HADHA, GPC4, SDAD1

Gene list: AUTS2
autism susceptibility candidate 2. This gene has been implicated in neurodevelopment and as a candidate gene for numerous neurological disorders, including autism spectrum disorders, intellectual disability, and developmental delay. Mutations in this gene have also been associated with non-neurological disorders, such as acute lymphoblastic leukemia, aging of the skin, early-onset androgenetic alopecia, and certain cancers. Alternative splicing results in multiple transcript variants encoding different isoforms. [provided by RefSeq, May 2014] (NCBI Entrez Gene Database, 26053)
Link: http://www.ncbi.nlm.nih.gov/gene/26053
